Organism: Homo sapiens
Source: Probes & Drugs

Targets (4):
- CYP3A4 (cytochrome P450 family 3 subfamily A member 4): biochemical pActivity 5.2
- MAPT (microtubule associated protein tau): biochemical pActivity 5.0
- ALDH1A1 (aldehyde dehydrogenase 1 family member A1): biochemical pActivity 4.45
- TSHR (thyroid stimulating hormone receptor): biochemical pActivity 4.6

Compound: PD192974
